Hyperplasia
Rattus norvegicus, Rat Genome Database disease ontology annotations

An increase in the number of cells in a tissue or organ without tumor formation. It differs from HYPERTROPHY, which is an increase in bulk without an increase in the number of cells.

Identifier: DOID:9002221
Synonyms: Hyperplasias
Parent terms: is a Pathologic Processes
Child terms with annotated genes: PINEAL HYPERPLASIA, INSULIN-RESISTANT DIABETES MELLITUS, AND SOMATIC ABNORMALITIES (1); MACROCEPHALY, NEURODEVELOPMENTAL DELAY, LYMPHOID HYPERPLASIA, AND PERSISTENT FETAL HEMOGLOBIN (1); Intimal Hyperplasia (75); Epidermal Hyperplasia (3); Facial Hemihypertrophy (2)
Evidence codes: IDA direct assay; IEP expression pattern; IMP mutant phenotype; ISO sequence orthology

Genes annotated directly (51):
- Mycn (MYCN proto-oncogene, bHLH transcription factor): ISO from CTD PMID:25174395
- Ptgs2 (prostaglandin-endoperoxide synthase 2): ISO from CTD PMID:12151359
- Ascl1 (achaete-scute family bHLH transcription factor 1): IDA PMID:12555267
- Nfe2l2 (NFE2 like bZIP transcription factor 2): ISO from CTD PMID:19234301
- Glp1r (glucagon-like peptide 1 receptor): ISO from CTD PMID:23471186
- Pik3ca (phosphatidylinositol-4,5-bisphosphate 3-kinase, catalytic subunit alpha): ISO PMID:22214849; ISO from CTD PMID:22729222
- Cdkn1a (cyclin-dependent kinase inhibitor 1A): IEP PMID:23890812
- Bax (BCL2 associated X, apoptosis regulator): ISO PMID:7569956
- Csk (C-terminal Src kinase): IEP PMID:15961079
- Ogg1 (8-oxoguanine DNA glycosylase): ISO from CTD PMID:19336973
- Abcc8 (ATP binding cassette subfamily C member 8): ISO PMID:9769320
- Clu (clusterin): ISO PMID:10934144
- Trpv3 (transient receptor potential cation channel, subfamily V, member 3): ISO from CTD PMID:32535744
- Ldlr (low density lipoprotein receptor): ISO from CTD PMID:9207284
- Il13 (interleukin 13): ISO from CTD PMID:19342650
- Asip (agouti signaling protein): ISO from CTD PMID:32937126
- Apc (APC regulator of WNT signaling pathway): ISO PMID:17596282
- Pam (peptidylglycine alpha-amidating monooxygenase): IEP PMID:11742033
- Hif1a (hypoxia inducible factor 1 subunit alpha): ISO from CTD PMID:20526721
- Akt1 (AKT serine/threonine kinase 1): ISO from CTD PMID:20530298
- Rln3 (relaxin 3): ISO from CTD PMID:16112403
- Vegfa (vascular endothelial growth factor A): ISO PMID:19623180
- Mmp1 (matrix metallopeptidase 1): IDA PMID:22860019
- Brd4 (bromodomain containing 4): ISO from CTD PMID:25242322
- Lep (leptin): ISO from CTD PMID:27712037
- Egfr (epidermal growth factor receptor): IEP PMID:21357274
- Cav1 (caveolin 1): ISO PMID:12368209
- Mir340 (microRNA 340): ISO from CTD PMID:25926378
- Ikbkb (inhibitor of nuclear factor kappa B kinase subunit beta): IMP PMID:15939736
- Zfp36 (zinc finger protein 36): ISO from CTD PMID:15944294
- Il9 (interleukin 9): ISO from CTD PMID:19342650
- Mmp9 (matrix metallopeptidase 9): ISO from CTD PMID:15728660
- Adcyap1 (adenylate cyclase activating polypeptide 1): ISO PMID:14742740
- Cdc25a (cell division cycle 25A): ISO PMID:17283130
- Prg4 (proteoglycan 4): ISO from CTD PMID:10545950
- Cdkn2a (cyclin-dependent kinase inhibitor 2A): treatment, IEP PMID:23427405
- Hspb1 (heat shock protein family B (small) member 1): ISO from CTD PMID:20864298
- Tgfb1 (transforming growth factor, beta 1): ISO from CTD PMID:20172950
- Ccnd1 (cyclin D1): ISO from CTD PMID:12151359
- Mat1a (methionine adenosyltransferase 1A): ISO from CTD PMID:12060674
- Ccnb1 (cyclin B1): IEP PMID:19298605
- Col2a1 (collagen type II alpha 1 chain): ISO from CTD PMID:25481498
- Kdm1a (lysine demethylase 1A): ISO from CTD PMID:22493729
- Hmox1 (heme oxygenase 1): ISO from CTD PMID:19234301
- Tcf7l2 (transcription factor 7 like 2): ISO from CTD PMID:21383188
- Kcnk1 (potassium two pore domain channel subfamily K member 1): ISO from CTD PMID:23291559
- Mmp2 (matrix metallopeptidase 2): IEP PMID:19726059
- Fgf7 (fibroblast growth factor 7): ISO PMID:10338516
- Mapk6 (mitogen-activated protein kinase 6): ISO from CTD PMID:22561872
- Brca1 (BRCA1, DNA repair associated): ISO PMID:11889595
- Tgfbr2 (transforming growth factor, beta receptor 2): IEP PMID:12632524

Further genes annotated to more specific terms (75):
- Irf8 (interferon regulatory factor 8)
- Fgf2 (fibroblast growth factor 2)
- Ager (advanced glycosylation end product-specific receptor)
- Agt (angiotensinogen)
- Carmn (cardiac mesoderm enhancer-associated non-coding RNA)
- Erbb4 (erb-b2 receptor tyrosine kinase 4)
- Foxo3 (forkhead box O3)
- Fgfr1 (Fibroblast growth factor receptor 1)
- Selp (selectin P)
- Mapk1 (mitogen activated protein kinase 1)
- Mdm2 (MDM2 proto-oncogene)
- Poldip2 (DNA polymerase delta interacting protein 2)
- Pkn1 (protein kinase N1)
- Akt2 (AKT serine/threonine kinase 2)
- Cdk2 (cyclin dependent kinase 2)
- Pak1 (p21 (RAC1) activated kinase 1)
- Pdgfra (platelet derived growth factor receptor alpha)
- Foxo4 (forkhead box O4)
- Entpd1 (ectonucleoside triphosphate diphosphohydrolase 1)
- Serpine1 (serpin family E member 1)
- Egr1 (early growth response 1)
- Yy1 (YY1 transcription factor)
- Igf1 (insulin-like growth factor 1)
- Nos3 (nitric oxide synthase 3)
- Lgals3 (galectin 3)
- Drd4 (dopamine receptor D4)
- Parp1 (poly (ADP-ribose) polymerase 1)
- Myb (MYB proto-oncogene, transcription factor)
- Gas6 (growth arrest specific 6)
- Gata2 (GATA binding protein 2)
- Anxa2 (annexin A2)
- Insr (insulin receptor)
- Ece1 (endothelin converting enzyme 1)
- Pdgfrb (platelet derived growth factor receptor beta)
- Ccr2 (C-C motif chemokine receptor 2)
- Timm44 (translocase of inner mitochondrial membrane 44)
- Spon2<em1Holi>
- Stat3 (signal transducer and activator of transcription 3)
- Zbtb7a (zinc finger and BTB domain containing 7A)
- Pdgfb (platelet derived growth factor subunit B)
- Pin1 (peptidylprolyl cis/trans isomerase, NIMA-interacting 1)
- Stim1 (stromal interaction molecule 1)
- S1pr1 (sphingosine-1-phosphate receptor 1)
- F3 (coagulation factor III, tissue factor)
- Nrg1 (neuregulin 1)
- Iqgap1 (IQ motif containing GTPase activating protein 1)
- Srsf6 (serine and arginine rich splicing factor 6)
- Mir125a (microRNA 125a)
- Ptprc (protein tyrosine phosphatase, receptor type, C)
- Tfpi (tissue factor pathway inhibitor)
- Spon2 (spondin 2)
- Nqo2 (N-ribosyldihydronicotinamide:quinone dehydrogenase 2)
- Ssh1 (slingshot protein phosphatase 1)
- Npr2 (natriuretic peptide receptor 2)
- Pten (phosphatase and tensin homolog)
- Nrp1 (neuropilin 1)
- Senp1 (SUMO specific peptidase 1)
- Becn1 (beclin 1)
- Cybb (cytochrome b-245 beta chain)
- Pdgfd (platelet derived growth factor D)
- Atp7a (ATPase copper transporting alpha)
- Pcna (proliferating cell nuclear antigen)
- Mir126b (microRNA 126b)
- Axl (Axl receptor tyrosine kinase)
- Stat4 (signal transducer and activator of transcription 4)
- Flt1 (Fms related receptor tyrosine kinase 1)
- Dusp1 (dual specificity phosphatase 1)
- Atp2a2 (ATPase sarcoplasmic/endoplasmic reticulum Ca2+ transporting 2)
- Ptk2b (protein tyrosine kinase 2 beta)
- Icam1 (intercellular adhesion molecule 1)
- Cx3cr1 (C-X3-C motif chemokine receptor 1)
- Map3k5 (mitogen-activated protein kinase kinase kinase 5)
- Mmp7 (matrix metallopeptidase 7)
- Epc1 (enhancer of polycomb 1)
- Klf5 (KLF transcription factor 5)
